microRNA set: GO0000730 dna recombinase assembly
Species: Homo sapiens
Database: miEAA, miRWalk GO mature

microRNAs (22):
- hsa-let-7e-5p
- hsa-miR-615-3p
- hsa-miR-373-3p
- hsa-miR-210-3p
- hsa-miR-92a-1-5p
- hsa-miR-1301-3p
- hsa-miR-215-5p
- hsa-miR-93-5p
- hsa-miR-130b-3p
- hsa-miR-1226-3p
- hsa-miR-19b-3p
- hsa-miR-23b-3p
- hsa-miR-197-3p
- hsa-miR-103a-3p
- hsa-miR-124-3p
- hsa-miR-339-5p
- hsa-miR-193b-3p
- hsa-miR-192-5p
- hsa-miR-20a-5p
- hsa-miR-92a-3p
- hsa-miR-31-5p
- hsa-miR-26b-5p
